Organism: Mus musculus
Source: Enrichr library miRTarBase 2017
Set type: experimentally supported targets of a microRNA
Resource: http://mirtarbase.mbc.nctu.edu.tw/

Genes (22):
Hmmr Rnf130 Colec12 Cln8 CXORF38 Wipf2 Utp23 C17ORF100 Ass1 Intu Terf2ip Slc7a14 Amy2b Mrpl19 Siglece Dcp2 Nanog Ddx19b Oxsm Pou5f1 Zbtb44 Gldn

Gene list: mmu-miR-470-5p
